Organism: Mus musculus (genes given as human orthologs)
Source: Harmonizome dataset Allen Brain Atlas Adult Mouse Brain Tissue Gene Expression Profiles
Set type: tissue
Association: gene-tissue associations by differential expression of gene across tissues
Measurement: gene expression by in situ hybridization

High expression (769):
THEMIS, PCDHA1, KHDC4, GLRX2, CASP16P, CEND1, CCDC175, PPARD, EIF2B3, OR6A2, GJC1, TBC1D14, FRYL, SOCS6, PEAK1, MRPS9, FHDC1, ADCY10, MYO5A, GZMA, ERO1B, RAP1GDS1, FIGN, SPTLC2, USP44,
TEX56P, NCEH1, CPLX1, SERPINA7, ABHD12B, NEK1, EML3, ADARB2, CETN1, OR1J1, LHFPL6, TRMT10C, ACKR3, RHOU, TTLL7, DNAI1, CRYBG1, IL18R1, SECISBP2L, EXTL3, TMEM139, TNNT1, MEIOB, PCDH9, ARL5C,
SLC35E2B, TMEM131, MSANTD4, RRP9, TM7SF3, ZNF804A, KDM3B, NCBP3, WRN, IAH1, CACNB2, ZFAND1, TPGS2, GGT7, ENAH, ASPRV1, PPP4R4, GRK1, PTPN4, MSRB1, WDR5, SAP30BP, PHETA2, RAB37, SAMD5,
LEF1, SCUBE2, GLMN, ATP5F1D, PLEC, VANGL1, BRI3BP, ECM1, TSPAN14, SLC45A1, BMPER, PNLIPRP2, SH3D19, LANCL3, SRXN1, GPX1, PDZD8, DEPDC5, CTRC, SLCO2A1, GBE1, ATG4A, PALS2, MTMR7, STARD9,
AFAP1, ZNF189, RORB, BRF2, CATSPERZ, TMEM220, PDHX, IYD, OGFRL1, SCFD2, HAS2, C1orf56, MPC2, EVA1B, ITGB3, REPS2, FEZ2, PPP2R5E, SHOX2, TAFA4, PHACTR4, IRAG1, HTRA4, LRRC59, F2R,
HR, SERGEF, TESMIN, ADARB1, PGM5, FAM163A, UNC45A, MRI1, SYNJ2, C11orf87, CKAP4, PRKCD, EHBP1, BOD1L1, TBC1D22A, FCAMR, QRFPR, AIRIM, SPIRE1, WRAP73, RAMP3, PTF1A, ATP11C, SCIN, SHE,
MEGF11, GRB14, FBXO9, TASL, YEATS2, MANBA, RBM46, LRRC38, RORA, MEDAG, TP63, ATP2A2, CDC6, ACOT13, COCH, ACTRT3, AIFM1, PPM1H, PLEKHG1, GRSF1, HERPUD1, MB21D2, MTUS2, IFT57, RAB4A,
COQ9, SIK3, SHISAL1, FAR2, STAMBP, NDUFA10, NSMF, GPR12, RELL1, TRNP1, SLC25A41, TFEB, BLM, GPR15, SLCO1B3, SYT9, FH, ADGRF5, OR1N2, UGT2A1, DLST, OXNAD1, FRAS1, ADAMTS19, PALLD,
CRYBB3, S100G, CLPX, PRDX5, RTTN, PPM1L, TRDMT1, C14orf93, NR2F1, GABBR2, TAMM41, SETD7, ADGRA1, CNTLN, MCU, BTBD6, CSE1L, FABP4, NUP37, IKZF5, HOMER2, PALM2AKAP2, VWC2, PEX2, DUS2,
GLP2R, ABCA9, TAF7L, CADM4, FAM20C, CCDC60, ARFGEF2, METTL16, RNASE9, LRRIQ3, PI4K2B, CNTN4, GABRD, NUDT19, WFDC9, OR52B4, PPP2R5D, NPAS3, GDPD5, CTNNBIP1, ZFAND6, GLRX, SURF6, INPP4B, AMDHD1,
PRSS41, KCNQ3, UTP11, GNAZ, VEGFA, C2CD3, RMI1, CBX4, PCDHB11, PIK3R2, CAPN10, NHLRC2, MAP3K21, TSPAN9, RAB31, ZFAT, RHOB, PRDX2, TMEM82, NUP35, MMS22L, BIRC7, SEL1L3, MRGPRX1, SEMA6A,
ODAPH, LAMA5, TRIM65, CHD9, SLC25A34, ATP5F1C, SYDE1, VEGFC, LRTM2, NCOA1, NRIP3, BARX1, RAPH1, APIP, PEBP1, ALOX15, RASGRP4, PLEKHA8, TXN, ADAMTS15, PLEKHM2, SPOCK1, H2AJ, TMPRSS3, OMD,
FUT9, ZBTB38, INSYN1, MYADML2, SDK1, SHC3, TMEM184C, IGF1R, DEPDC1B, SPO11, PTPN7, CAMK1D, ATXN2, PIRT, HIRA, BMERB1, PPP1R3G, ARSA, TAGAP, MYCT1, PRICKLE1, UNC119B, HYCC2, USP48, MLEC,
TRIP11, IGFALS, RASSF3, VIPR2, PTPN3, C3orf18, MED29, LRRTM1, PLCH1, AMD1, PABPC5, FAM110B, ARIH2, CCDC134, BCL2, HAS1, MMP23B, GPR82, OR7C2, TUBGCP5, PEX5L, ARHGEF40, LEMD2, ATP8B2, SENP8,
KCNS3, CEL, FRMPD1, TEP1, PROS1, NLRC3, SLC22A15, NUP214, IRS2, FEN1, TMEM65, MYLK4, SLC25A37, TXK, RLN3, NME4, SIAH1, FZD6, CLASP2, EML1, TSG101, ZFP37, CHRNA4, AMOTL1, KANSL3,
LTV1, FADS6, FKBP14, TEX12, ZNF646, SPSB3, ACAT1, UBE2G1, GOT1, ZNF385A, OTOP1, CNNM3, PLEKHD1, PINX1, PHLPP1, EFCC1, PDP1, KLHDC8A, SACK1G, GDF11, CDCA2, PTPN2, CLTC, KCNC2, CTR9,
SRGAP1, GPAT3, IFT122, ACSL3, ZSWIM1, DEUP1, SFMBT2, MRS2, POLR1E, GRM1, CSRP1, PLCB4, DNAAF19, CCDC136, DLG3, ASIC2, NCAPD3, ADNP2, ABHD16B, ZMAT4, UNC5C, BTBD2, POLR1F, APC, NCAPH,
GOT2, SUGT1, KIAA0513, SKIC8, NDUFB7, LPCAT4, WDR44, TIPRL, NT5C3B, TSPO2, PDHA1, FNDC4, OPN4, DHTKD1, HENMT1, PDE7B, SLC35F4, AK1, UNKL, GHDC, ICE2, FUNDC2, MANEA, RBM48, PRRT4,
CCR1, DIO2, COMT, IL1RAP, DYDC1, RAB3C, TP53INP2, PPP1R14A, THSD7A, CYB5R2, OPN3, NSUN5, NLRP4, ZDHHC14, NDUFS6, CCDC102A, TMEM164, GRK5, TIMMDC1, UQCRFS1, MRPL3, RCAN2, KRT12, GSS, PEX7,
TUBB2A, ANKMY1, ARV1, THOC1, C6orf118, ZP3, FCMR, TRMT44, SPAG9, SCLY, DNAH10, GRK3, SPEM1, PIGM, LOC102723903, RNF144B, HEXIM1, FREY1, TEDC2, DHX36, NMRK2, TAS2R13, ARRDC5, LECT2, CHRNB2,
FLT3, MRM3, HS6ST3, LAMP2, SLITRK6, GIGYF2, SUN5, KNDC1, ALPI, PRSS37, PAXX, PSTPIP2, LZIC, SLC26A9, PDHB, BOK, MRPS16, IL27RA, ATPAF2, EDARADD, SLC16A8, IL7, EOMES, KPRP, IL17A,
HRH3, MCAT, CENPC, TTC21B, SPAM1, NSMCE2, FSAF1, PIR, ELMO1, ZRANB1, WDR75, GNA12, SLC45A4, FHIP2A, VASH2, RAB38, GABRA4, WFDC5, EIF4E2, ZNF322, LEFTY2, AOPEP, GART, PKD2, LRRN2,
CNKSR3, SGK2, RMDN2, KCNIP4, RGS16, CNKSR1, KRT82, GALNT6, TMC5, FCGBP, PPFIBP1, CLMN, NAT8, IRAK4, ZFHX3, TUBA1B, VCF1, CTHRC1, SLC1A1, ARL3, GRK6, RGS8, DESI1, TMX3, GOLGA4,
C19orf38, VPS37A, UROS, ANAPC7, CLDND2, CSAD, ABCA13, ALG8, CRADD, INTS4, PRKCH, SLC6A17, BCL2L15, RO60, TADA1, GRPEL2, CDKN1B, APBB2, ANKRD34C, NT5M, MYO1B, LYPLA2, GPCPD1, FRMD8, COPS7B,
COX5A, RAB23, GPC1, CPN2, NARF, NGF, ATL3, C3AR1, FGD5, TRMT10B, PTCHD3, MARVELD2, FLNB, CCDC87, ZNF706, TDRD9, GALNT9, OAS2, NRL, TRIM31, EIF1AY, PGK1, SMAD6, INPP4A, PPP2R5B,
CRIM1, GTF2A1, ARHGAP24, BAG5, C3orf38, SLC2A13, EIF3L, PARP3, CFAP70, UTP14C, FLI1, PURB, TLN2, NXT2, TLCD4, CTPS1, CBX1, ADCY1, CLTRN, CDYL, UBA3, ATRX, TJP1, AGFG1, ZSCAN29,
CDC42EP2, SASH1, GTPBP3, NFASC, ATG9A, LGI3, AUTS2, MINDY2, TDRD3, BACH2, SLC30A8, SACK1C, SEC61G, TDP2, ZNF623, FBXO48, RGS7BP, CFAP96, PSMB5, EIF2B1, ATOSB, NEFH, SDF2L1, PTPN1, AKAP1,
CCDC13, PANK1, DDAH1, TRIM59, AMN, CDKL5, OR5A1, CACNA1C, TMEM25, WIPI1, SLC1A7, SCN1B, GADD45B, MFAP5, FIMP1, TNNI1, TAF3, ACTL9, SLC35C1, ADRA1D, PCP4, UQCRHL, MIX23, TPMT, CXorf65,
ARHGEF37, SEMA4D, STAR, ACSL6, CSNK1G3, MRPL49, PCDHB12, INPP5A, RRAD, PKP2, UBTD1, AGXT2, SLC24A2, CUX2, CHURC1, WNT3, PIK3C2G, RGS9BP, MYO6, COG6, ZSCAN21, EPN3, NAA30, PTAR1, THNSL1,
APBB1IP, RMND5A, TNS4, UBE4B, POLRMT, OSBPL5, CDK19, GMPPB, SNCAIP, HARS2, NUDT3, KITLG, SNPH, PPM1B, GPHB5, SH2D6, PIAS4, CLEC4M, NTNG1, C9orf85, AFG1L, INPP5J, GDAP1L1, INHBB, ITIH4,
TMEM61, SYT8, SUPV3L1, TSPAN11, AKR1E2, EIF2A, TM7SF2, DNAJA2, TRAP1, ARCN1, TCN2, NIPSNAP2, GTF2IRD1, CPB2, RBM18, MBTPS2, SWSAP1, MUC5B, SAP18

Low expression (550):
LMAN2L, ROS1, CROCC, INSL5, WSCD2, GTF2A2, PJVK, MRGPRX3, MAP2K1, SLC25A24, ZNF518A, RPS10, GIPC2, IGSF21, WBP2NL, VANGL2, RCOR2, NTRK3, CRIPTO, PLA1A, FXYD6, EID2B, RNF144A, HOXB6, CCDC180,
AMER3, RHBDF1, YTHDF2, TMEM181, SLC9A9, CUL4B, LYSMD3, CYP26A1, METTL18, GCNT2, MPL, KPNA7, FUT4, AFDN, MAP9, SH2D7, GLCE, NEU2, ERAS, KHDRBS2, A1CF, ZNF711, PXYLP1, EML5, ZBTB24,
CTDSPL, GARIN5A, PTGR1, NAGK, TAS2R41, TMEM217, ANGPT1, CCDC71L, SUSD4, TMED3, C11orf86, ACTN1, SYN3, FBXL19, PSMF1, ARHGAP33, MRGPRX2, NEURL1, GHR, CACNA1E, ERP29, HEMGN, RPS2, CIMIP2B, CHTF18,
MAP4K1, PPM1D, ADAM33, B3GNT2, CADM1, NFYA, ANTXR1, NDUFAF2, LYZL4, ALKBH3, CYP3A7, DUOXA2, WWP2, LEO1, CHMP2A, FCHO2, DEGS2, DOC2A, ALDH4A1, CADPS2, RELN, SSBP3, PHC2, FDFT1, NIPAL1,
HYPK, STXBP5L, TMEM117, RGS10, FTCD, SPX, TMEM50A, PLEK, LRRC58, SPMIP5, GRK4, ZBTB49, POLE4, PSMB4, STARD7, PPP3R2, AKR1B1, KPLCE, BEAN1, STARD3NL, DAO, C8orf58, EPB41L5, XTBD1, RAB3B,
RNF212, LOC728392, ADCYAP1, SSH2, SLC8B1, TLR8, SHQ1, PGRMC1, PPIH, TRHDE, HYLS1, RASGEF1A, SH3PXD2A, SPATA7, TTC24, LOC728637, TSPYL5, MMD2, DCBLD1, FBN1, EPB41L1, ADAMTS18, RADIL, CCDC171, KLHL31,
PROK2, RPS12, FASTKD5, TMEM74, RNF139, CYP2C8, SYT17, CA5B, KDM4C, ITGBL1, COL5A2, NAA15, CCDC83, UBL5, SLC39A6, TSN, KCNQ4, NEK7, COG4, GPRIN1, RAMP2, PLK5, KLK7, SPRR1A, TRPC5,
PTPRU, STAG1, FSCN3, PSD, DDIT4L, PAFAH1B3, GALNT2, JPT1, MRPS6, BOC, NLGN2, IL16, PRNP, C8orf34, TMEM64, PHF6, RFX3, CDH1, CELF4, UCK1, RAG2, SNCA, DLG1, CASTOR2, RCAN1,
LRRC73, EIF4E3, BCLAF3, LGALS9B, PPP4R3B, FTH1, C10orf71, SARAF, BTG3, CACYBP, SOX5, GLYCTK, HSF2, SCGB3A1, SPEF1, BCL6, C1orf21, GTF2H2, NDST4, DKK3, TUBD1, SH2D1B, ATG7, TSR3, RC3H1,
CIBAR1, ANKRD6, RNPS1, PUDP, SLC9B1, CPA1, RNF40, NR3C2, DTNA, MCM3AP, DMTF1, ENSA, CEBPG, CLIC1, LAIR1, NSUN6, PMEPA1, RYR2, PLEKHF2, KLHDC8B, SLC22A17, PRR9, NBEA, CNRIP1, ASB5,
TMA7, DCP1B, NPNT, MPP4, CMIP, HCK, PDCD1LG2, EDDM3B, HSH2D, CPNE6, AHSG, CFAP418, SYNPO, RPRM, PIGF, FAM124B, LRPAP1, PPIE, ETS2, DTWD1, JAML, CLDN4, TICRR, ZNF667, KRT39,
QRFP, EMG1, ERCC6L, ZMAT2, TST, APEX2, SH2D1A, ZFP82, GPR85, CIMAP1C, HM13, NUF2, SUOX, MARCHF4, PLA2G3, CSHL1, LAMP5, BRI3, EPHX1, NUP210, JUNB, HIPK3, LYSET, SSU72, AKR1D1,
ASPHD2, PXN, ERICH3, PGC, GABRG2, CRH, BLZF1, TMEM52, PENK, ACTR3, DAB1, SLC23A3, TESPA1, SLC24A4, FADS2, SYCE3, DCLRE1C, CACNG8, SPECC1L, ACKR1, RPA3, SSBP2, GNMT, ACAT2, NPTX1,
VKORC1, RTN4IP1, PLA2G10, GFUS, ABT1, NTN1, GSTA3, SRP14, ITPKC, NSMCE1, P3H4, ADAM18, DLGAP5, SOCS3, SPHKAP, RSU1, SLC67A2, HOXA6, IGLON5, HSPA14, PLD3, KLHL34, BAIAP2L2, DUSP4, HUNK,
XCR1, TMEM231, ZDHHC16, PAM, GIMAP4, CNTNAP4, GNAI2, TOX4, RHBDL3, AADACL4, CBLN4, ZNF467, OLFM2, ADCYAP1R1, DPM2, SLC9A6, RABL3, POLD2, SLC5A1, VPS26B, ARHGDIG, ACKR4, GMIP, TOMM70, ATP8A1,
COMMD1, SLC9A5, ANKS3, NGEF, TNPO1, MACO1, PRXL2B, GLG1, LHX9, ANKEF1, CPSF4L, LRRC8D, MVP, OR6B1, SUSD3, PRPF38B, SLC2A10, BARX2, NOBOX, COL6A1, PIK3C2A, HTR3A, ART5, BTK, AWAT1,
GALC, CABYR, GREB1L, EPHB3, AKAP8L, LCA5L, ADAMTS12, MMP9, PDP2, CHST15, PRLHR, ODAD3, KIF16B, INTS8, CDC7, CDC73, ZNHIT2, SYT10, PAK6, NCAM2, RBM34, HPCA, CEP295NL, PILRB, CDKN1A,
RRM2B, UPF1, CD96, PHYHIPL, RIMKLB, STAT4, CNGA2, TMEM221, CFAP68, IGFBPL1, KCTD21, SLC35A1, TRMT112, IL1R2, RPS6KA6, PGRMC2, DYNC2LI1, HCN1, FGF6, PNMA8B, PDIK1L, PER3, ANKFN1, IFT81, BMP3,
SF3A1, KRT80, DNAJC5G, TOP2B, TCFL5, RASA2, IGF1, ARMCX3, CRYZL1, USP18, TSACC, CLPS, STARD4, TRERF1, HHAT, STX19, PARM1, MLC1, CLN8, TMED9, KDM2B, GRB2, SNTG1, LEP, TRIM7,
RRP15, CCDC106, C1QTNF9B, NWD2, CCNT2, GORASP2, SYN2, SLC25A43, DOK2, CD164, AARSD1, GBP7, RGS1, GUCY1B1, UBR1, NUFIP1, SMAD3, RWDD2A, MINDY4, SGPL1, CHRM1, OTX1, TLR1, C1QTNF3, P2RX2,
CEP55, CYP7A1, PTDSS1, IFIT1, STX1A, ASPM, KDM8, PPP1R3B, SQLE, NME3, GABRA5, RABGAP1, UBA7, SF3A3, SHLD1, PSMD12, SLC25A14, EPN2, CRBN, SRD5A3, TAGLN2, FETUB, KRT81, MGAT4C, PYGL,
DENND3, CCSER1, MEST, GGA2, HLTF, TBL1X, SFRP1, SLIT2, PDZRN4, REV3L, DRAM1, RNF222, OR10W1, SCNM1, XBP1, ZBTB11, LCTL, PHLPP2, SRGAP3, PLPPR5, BRPF3, SLFNL1, NETO1, DAPK3, FXYD1

Gene set: Ventral posterolateral nucleus of the thalamus
